Organism: Homo sapiens
Source: miEAA, miRPathDB GO Biological process mature

microRNAs (5):
- hsa-miR-1-3p
- hsa-miR-205-5p
- hsa-miR-4418
- hsa-miR-509-3-5p
- hsa-miR-509-5p

microRNA set: amyloid-beta clearance by transcytosis
